Organism: Homo sapiens
Source: Orphanet rare diseases and associated genes

Associated genes (1):
- ZNHIT3 (zinc finger HIT-type containing 3): disease-causing germline mutation(s) (loss of function), PMID:28335020

Disease: PEHO syndrome
A rare early childhood onset progressive encephalopathy characterized by extreme cerebellar atrophy, infantile-onset hypotonia, infantile spasms with hypsarrhythmia, profound intellectual disability, and optic atrophy. PEHO stands for the main features of the syndrome: Progressive encephalopathy with Edema, Hypsarrhythmia and Optic atrophy.
Identifier: ORPHA:2836
Parent terms: is a Disorder with multisystemic involvement and primary lymphedema; is a Genetic neurodegenerative disease; is a Monogenic disease with epilepsy; is a Syndromic hereditary optic neuropathy; is a Rare neurodegenerative disease
